# ZNF16 (zinc finger protein 16)

Organism: Homo sapiens
Source: ChEA3 tissue library, pancreas
Content: genes co-expressed with the factor in samples of this tissue

Co-expressed genes (300):
ABHD1, AL353898.1, RP11-229P13.2, DFFB, PAAF1, ZNF7, AC110926.4, FBXO22, CLNK, TMEM116, YWHAQP5, NME6, RPS6P20, IZUMO2, WDR83, AC111200.2, ZNF283, DUSP28, BDH1, PSMG4, COQ6, SPATA33, AC073551.1, CEP76, C8orf44,
TRNAU1AP, MTFMT, CTC-539A10.7, CTD-2521M24.4, FLAD1, AL354828.2, RPSAP36, ZNF169, ZBTB8A, LYRM4, COX19, BNIP3P28, SWSAP1, PRR19, DAND5, IL40, EFCAB11, TMEM266, AP006285.1, AP006285.2, ZNF716, CINP, DHODH, TAS2R4, STAG3L2,
PTCD1, C12orf43, RP11-44D5.1, RP11-2I17.1, ZNF713, RP11-570L14.1, FAAP24, TRUB2, THEM4, SIRT5, C2orf92, ELOCP33, LRRD1, SLC26A8, RP11-270M14.1, TMEM52B, RP11-286N22.8, ODAPH, DDX50P1, CTB-159G17.3, CYP3A43, FSAF1, LRTOMT, LRMDA, IDO2,
ZC3H8, MYCBPAP, RP11-468E2.4, RP11-648O15.1, GEMIN6, SMYD4, AC004953.1, RP11-644F5.10, LARP4P, CYP20A1, RP11-124D2.7, RPL5P4, NUP42, FAM161A, HMGB1P39, MRPL48, ZNF527, CEACAM22P, RP4-701O16.5, KRT18P5, ASB18, IZUMO1, RP13-198D9.4, GPR82, OR7D2,
RBM22P2, TERF1, STAG3L3, PIGB, RP11-252A24.2, MORN3, AC074019.2, AARSD1, WNT9B, TRMT10B, MLANA, ZNF567, AC156455.2, FCAR, TCF23, ZNF250, PCBD2, MGC2752, RHBDL2, SLC2A11, MRPS25, OLA1P2, DOCK8-AS1, AC073065.3, RPS15AP10,
ZNF556, NMNAT1, RP11-58E21.1, ZNF20, PSMD9, TSPAN10, AL691477.1, CRYZL1, COA1, SNRNP35, ZBTB3, AL365202.1, FHIT, NANOG, AL049794.1, TSEN2, PHKG1, SLC52A1, CERS5, ZNF829, AAMDC, NEK5, ATP6AP1L, ZNF665, MECR,
TTF1, LRRC28, ZNF383, CCDC142, MSH5, EMC3-AS1, MRPS17P1, COQ4, AC027612.6, RP11-809N15.3, TSLIG3C, HSCB, LA16C-431H6.6, CFHR1, USE1, SPRYD4, AC005086.2, TIPE3, SLC19A4P, CFAP97D1, ZNF789, RP11-333E13.4, PTPN2, RP11-209M4.1, PA2G4P4,
NMRAL1, INGX, LIPT1, ZNHIT3, PRR23C, BPHL, ZNF321P, C3orf62, CRX, P2RX5-TAX1BP3, TMEM138, NBR2, RP11-820K3.3, RP11-804M7.1, CCDC159, ENOSF1, ELMOD3, RP3-449O17.1, ARIH2OS, FAHD2A, CCDC150, IGHVII-20-3, AMD1P4, RP11-77H9.1, RP5-1198O20.5,
METTL22, AKR7L, GABPB2, CLEC3A, FLJ42102, RP11-791G16.2, STKLD1, CIDECP1, AC010287.1, MTCO1P25, ADIPOQ, HMGB1P8, C19orf44, ZDHHC24, RP11-365F18.3, NUBPL, DNAAF1, CA6, RNF222, TVP23C, PRR4, CENATAC, HMGXB4, ZNF669, ZNF273,
PHKG2, LRRC57, CTD-2026D20.3, CATSPER2, RPS20P22, ZNF846, TAMM41, AFG3L1P, Z97634.3, NEK8, TRIM52, TAF8, PRR3, PTGES3L, GUSBP2, TYW5, FBXL12, RAB40B, RP5-859M6.1, DHRS1, KCNJ14, ZNF70, GLB1L, ANAPC15, SFXN2,
BCL2L14, NKAP, ARL17B, FBXW10, FTLP6, MTND2P12, RPLP0P2, PCGF1, MINAR2, HMGN2P46, NRDE2, LRRN4CL, AC012454.4, HYPK, PA2G4P2, FAM133B, PKD2L2, RMND5B, PAM16, RP11-454F8.2, KCNMB3, RHBG, ZNF584, PLA2G2C, SNUPN,
LINC03042, AC006978.6, RPP38, ETFBKMT, AC026248.1, TMEM78, CTD-2583A14.11, CTD-2179L22.1, NEK3, ANKDD1A, TEN1-CDK3, IHO1, NUCLEOLINP1, METTL2B, AC093826.1, NPFFR1, ANKRD36B, TEFM, CASP16P, CTB-167G5.6, PCDH11Y, ZNF554, INSYN2A, DRC9, ZNF814
